GO term: regulation of neural precursor cell proliferation
Species: Xenopus laevis
Database: Gene Ontology annotations
Description: Any process that modulates the frequency, rate or extent of neural precursor cell proliferation.
Identifier: GO:2000177
Parent terms: is a regulation of cell population proliferation
Regulates: regulates neural precursor cell proliferation
Child terms with annotated genes: regulation of neuroblast proliferation (2); negative regulation of neural precursor cell proliferation (2); positive regulation of neural precursor cell proliferation (2)
Aspect: biological process
Evidence codes: ISS sequence or structural similarity

Genes annotated directly (4):
- shcbp1.L (SHC SH2-domain binding protein 1 L homeolog): acts upstream of or within, ISS
- id2.L (inhibitor of DNA binding 2 L homeolog): acts upstream of negative effect, ISS
- shcbp1.S (SHC SH2-domain binding protein 1 S homeolog): acts upstream of or within, ISS
- id2.S (inhibitor of DNA binding 2 S homeolog): acts upstream of negative effect, ISS

Further genes annotated to more specific terms (4):
pak3.L, rassf10.L, kdm1a.L, mturn.S
